Organism: Homo sapiens
Source: MSigDB 2026.2.Hs, GO biological process

Members (48):
- ADORA2A (adenosine A2a receptor)
- AGER (advanced glycosylation end-product specific receptor)
- APP (amyloid beta precursor protein)
- BIN1 (bridging integrator 1)
- BMP2 (bone morphogenetic protein 2)
- C1QA (complement C1q A chain)
- C5AR1 (complement C5a receptor 1)
- CDK6 (cyclin dependent kinase 6)
- CLCF1 (cardiotrophin like cytokine factor 1)
- CNTF (ciliary neurotrophic factor)
- CUL4B (cullin 4B)
- DLL1 (delta like canonical Notch ligand 1)
- EIF2B5 (eukaryotic translation initiation factor 2B subunit epsilon)
- EOMES (eomesodermin)
- EPHA4 (EPH receptor A4)
- F2 (coagulation factor II, thrombin)
- FPR2 (formyl peptide receptor 2)
- GRN (granulin precursor)
- HES1 (hes family bHLH transcription factor 1)
- HES5 (hes family bHLH transcription factor 5)
- ID2 (inhibitor of DNA binding 2)
- IFNG (interferon gamma)
- IFNGR1 (interferon gamma receptor 1)
- IL6 (interleukin 6)
- LDLR (low density lipoprotein receptor)
- LRP1 (LDL receptor related protein 1)
- MAG (myelin associated glycoprotein)
- MAPT (microtubule associated protein tau)
- MBD1 (methyl-CpG binding domain protein 1)
- MIR142 (microRNA 142)
- MIR181B1 (microRNA 181b-1)
- MIR181C (microRNA 181c)
- NF1 (neurofibromin 1)
- NOG (noggin)
- NOTCH1 (notch receptor 1)
- NR1D1 (nuclear receptor subfamily 1 group D member 1)
- NR3C1 (nuclear receptor subfamily 3 group C member 1)
- PSEN1 (presenilin 1)
- QKI (QKI, KH domain containing RNA binding)
- S100A9 (S100 calcium binding protein A9)
- S100B (S100 calcium binding protein B)
- SERPINE2 (serpin family E member 2)
- STAT3 (signal transducer and activator of transcription 3)
- TNF (tumor necrosis factor)
- TNFRSF1A (TNF receptor superfamily member 1A)
- TREM2 (triggering receptor expressed on myeloid cells 2)
- TTBK1 (tau tubulin kinase 1)
- VPS54 (VPS54 subunit of GARP complex)

Gene set: GOBP_ASTROCYTE_DIFFERENTIATION
astrocyte differentiation
Exact source: GO:0048708
